Organism: Mus musculus
Source: miEAA, miRPathDB GO Molecular function mature

microRNAs (6):
mmu-miR-151-3p, mmu-miR-1a-3p, mmu-miR-206-3p, mmu-miR-378b, mmu-miR-463-3p, mmu-miR-677-5p

microRNA set: insulin-activated receptor activity
